Herpes virus entry mediator ligand (CD258)
Therapeutic Target Database, clinical trial target

Gene: TNFSF14
Synonyms: UNQ391/PRO726; Tumor necrosis factor ligand superfamily member 14, soluble form; Tumor necrosis factor ligand superfamily member 14; LIGHT; Herpesvirus entry mediator ligand; HVEML; HVEM-L
Class: Cytokine: tumor necrosis factor
Function: Binding to the decoy receptor TNFRSF6B modulates its effects. Acts as a ligand for TNFRSF14/HVEM. Upon binding to TNFRSF14/HVEM, delivers costimulatory signals to T cells, leading to T cell proliferation and IFNG production. Cytokine that binds to TNFRSF3/LTBR.

Drugs by highest clinical status
Phase 2: AVTX-002
